Organism: Homo sapiens
Source: PanelApp Australia gene panels (green: diagnostic grade; amber: borderline; red: low evidence)

Genes on the panel (103):
- ACADVL (acyl-CoA dehydrogenase very long chain): amber, (biallelic; VLCAD deficiency	201475) PMID:32558070
- ACTA1 (actin alpha 1, skeletal muscle): green, (monoallelic; Myopathy, scapulohumeroperoneal	616852) PMID:28606400 PMID:25938801
- ACTN2 (actinin alpha 2): green, (monoallelic; Myopathy, distal, 6, adult onset MIM#618655; ACTN2-related cardiac and skeletal myopathy, MONDO:0700349) PMID:30900782 PMID:34170073
- ADSS1 (adenylosuccinate synthase 1): green, (biallelic; adenylosuccinate synthetase-like 1-related distal myopathy MONDO:0018834) PMID:26506222 PMID:28268051
- ANO5 (anoctamin 5): green, (biallelic; Muscular dystrophy, limb-girdle, type 2L, 611307; Miyoshi muscular dystrophy 3, 613319) PMID:20096397 PMID:32399949
- ANXA11 (annexin A11): amber, (monoallelic; Inclusion body myopathy and brain white matter abnormalities, MIM# 619733) PMID:34048612
- B3GNT4 (UDP-GlcNAc:betaGal beta-1,3-N-acetylglucosaminyltransferase 4): red, (biallelic; Hereditary neurological disease, MONDO:0100545, B3GNT4-related) PMID:41444428
- BAG3 (BAG cochaperone 3): green, (monoallelic; Myopathy, myofibrillar, 6 612954) PMID:22734908
- BICD2 (BICD cargo adaptor 2): green, (monoallelic; distal myopathy MONDO:0018949) PMID:27784775 PMID:28635954
- CAPN3 (calpain 3): green, (both monoallelic and biallelic (but biallelic mutations cause a more severe disease form); Muscular dystrophy, limb-girdle, autosomal dominant 4, MIM# 618129; Muscular dystrophy, limb-girdle, autosomal recessive 1, MIM# 253600) PMID:31937337 PMID:28881388
- CASQ1 (calsequestrin 1): green, (monoallelic; Myopathy, vacuolar, with CASQ1 aggregates 616231) PMID:30258016
- CAV3 (caveolin 3): green, (monoallelic; Myopathy, distal, Tateyama type 614321; Rippling muscle disease 2 606072) PMID:26185955
- CHKB (choline kinase beta): amber, (biallelic; megaconial type congenital muscular dystrophy MONDO:0011246; CHKB-Related Muscular Dystrophy) PMID:37011121
- CHRNA1 (cholinergic receptor nicotinic alpha 1 subunit): green, (biallelic; myasthenic syndrome, congenital, 1B, fast-channel MONDO:0012156) PMID:36634413
- COL6A1 (collagen type VI alpha 1 chain): green, (both monoallelic and biallelic (but biallelic mutations cause a more severe disease form); Bethlem myopathy MIM#158810; Ullrich congenital muscular dystrophy MIM#254090) PMID:20301676 PMID:25535305
- COL6A2 (collagen type VI alpha 2 chain): green, (both monoallelic and biallelic (but biallelic mutations cause a more severe disease form); Bethlem myopathy 1 MIM#158810; Ullrich congenital muscular dystrophy 1 MIM#254090) PMID:20301676
- COL6A3 (collagen type VI alpha 3 chain): green, (both monoallelic and biallelic (but biallelic mutations cause a more severe disease form); Bethlem myopathy 1 MIM#158810; Ullrich congenital muscular dystrophy 1 MIM#254090) PMID:20301676 PMID:26004199
- CRPPA (CDP-L-ribitol pyrophosphorylase A): green, (biallelic; Muscular dystrophy-dystroglycanopathy (limb-girdle), type C, 7, 616052) PMID:23390185 PMID:30060766
- CRYAB (crystallin alpha B): amber, (monoallelic; Myopathy, myofibrillar, 2, MIM# 608810) PMID:32420686
- DAG1 (dystroglycan 1): green, (biallelic; Muscular dystrophy-dystroglycanopathy (limb-girdle), type C, 9, 613818) PMID:21388311 PMID:25934851
- DES (desmin): green, (both monoallelic and biallelic (but biallelic mutations cause a more severe disease form); Myofibrillar myopathy 1, MONDO:0011076)
- DMD (dystrophin): green, (x-linked; Duchenne muscular dystrophy 310200; Becker muscular dystrophy 300376) PMID:20301298
- DNAJB4 (DnaJ heat shock protein family (Hsp40) member B4): green, (both monoallelic and biallelic; distal myopathy MONDO:0018949; Myopathy, MONDO:0005336, DNAJB4-related) PMID:36512060 PMID:36264506
- DNAJB6 (DnaJ heat shock protein family (Hsp40) member B6): green, (monoallelic; Muscular dystrophy, limb-girdle, type 1E, 603511) PMID:26847086 PMID:26338452
- DNM2 (dynamin 2): green, (monoallelic; autosomal dominant centronuclear myopathy MONDO:0008048) PMID:16227997 PMID:33458580
- DNMT3B (DNA methyltransferase 3 beta): amber, (monoallelic; Facioscapulohumeral muscular dystrophy MONDO:0001347) PMID:27153398 PMID:33004076
- DOK7 (docking protein 7): green, (biallelic; Myasthenic syndrome, congenital, 10	254300) PMID:31453852 PMID:32360404
- DPM3 (dolichyl-phosphate mannosyltransferase subunit 3, regulatory): green, (biallelic; Muscular dystrophy-dystroglycanopathy (limb-girdle), type C, 15	MIM#612937) PMID:19576565 PMID:28803818
- DYSF (dysferlin): green, (biallelic; Myopathy, distal, with anterior tibial onset, 606768; Miyoshi muscular dystrophy 1, 254130) PMID:23243261
- EMD (emerin): green, (x-linked; Emery-Dreifuss muscular dystrophy 1, X-linked 310300) PMID:21697856 PMID:31802929
- ETFDH (electron transfer flavoprotein dehydrogenase): amber, (biallelic; Glutaric acidemia IIC	231680) PMID:17412732
- FAT1 (FAT atypical cadherin 1): red, (monoallelic; Facioscapulohumeral muscular dystrophy (MONDO:0001347), FAT1-related) PMID:25615407
- FHL1 (four and a half LIM domains 1): green, (x-linked; Reducing body myopathy MONDO:0019948; X-linked Emery-Dreifuss muscular dystrophy MONDO:0010680) PMID:19716112 PMID:20186852
- FKRP (fukutin related protein): green, (biallelic; Limb-girdle muscular dystrophy; Muscular dystrophy-dystroglycanopathy (congenital with brain and eye anomalies), type) PMID:11592034 PMID:11741828
- FKTN (fukutin): green, (biallelic; Muscular dystrophy-dystroglycanopathy (with brain and eye anomalies), 253800; Muscular dystrophy-dystroglycanopathy (without mental retardation), 613152) PMID:9690476 PMID:19017726
- FLNC (filamin C): green, (monoallelic; Cardiomyopathy, familial restrictive 5	617047; Myopathy, distal, 4	614065)
- GAA (alpha glucosidase): green, (biallelic; Glycogen storage disease II	232300)
- GFPT1 (glutamine--fructose-6-phosphate transaminase 1): green, (biallelic; Myasthenia, congenital, 12, with tubular aggregates MIM#610542; Limb-girdle congenital myasthenic syndrome) PMID:28712002 PMID:29905857
- GMPPB (GDP-mannose pyrophosphorylase B): green, (biallelic; Muscular dystrophy-dystroglycanopathy (limb-girdle), type C, 14 615352)
- GNE (glucosamine (UDP-N-acetyl)-2-epimerase/N-acetylmannosamine kinase): green, (biallelic; Nonaka myopathy (MIM#605820)) PMID:22883483 PMID:20301439
- GYG1 (glycogenin 1): green, (biallelic; Polyglucosan body myopathy 2, MIM# 616199; Glycogen storage disease XV , MIM# 613507) PMID:29422440 PMID:32477874
- HMGCR (3-hydroxy-3-methylglutaryl-CoA reductase): green, (biallelic; autosomal recessive limb-girdle muscular dystrophy (MONDO:0015152), HMGCR-related) PMID:36745799
- HNRNPA1 (heterogeneous nuclear ribonucleoprotein A1): green, (monoallelic; Myopathy, distal, 3, MIM# 610099; inclusion body myopathy with early-onset Paget disease with or without frontotemporal dementia 3 MONDO:0014179) PMID:23455423 PMID:27066560
- HNRNPA2B1 (heterogeneous nuclear ribonucleoprotein A2/B1): green, (monoallelic; oculopharyngeal muscular dystrophy, MONDO:0008116, OMIM#620460) PMID:23455423 PMID:30279180
- HNRNPDL (heterogeneous nuclear ribonucleoprotein D like): green, (monoallelic; Muscular dystrophy, limb-girdle, type 1G 609115) PMID:24647604 PMID:31267206
- HSPB8 (heat shock protein family B (small) member 8): green, (monoallelic; Myopathy, myofibrillar, 13, with rimmed vacuoles, MIM# 621078; autosomal dominant distal axonal motor neuropathy-myofibrillar myopathy syndrome MONDO:0018773) PMID:32165108 PMID:26718575
- JAG2 (jagged canonical Notch ligand 2): green, (biallelic; muscular dystrophy, limb-girdle, autosomal recessive 27 MONDO:0030456) PMID:33861953
- KLHL9 (kelch like family member 9): amber, (monoallelic; distal myopathy MONDO:0018949) PMID:20554658 PMID:40818927
- KY (kyphoscoliosis peptidase): green, (biallelic; Myopathy, myofibrillar, 7 (MIM#617114)) PMID:27484770 PMID:27485408
- LAMA2 (laminin subunit alpha 2): green, (biallelic; Muscular dystrophy, congenital, merosin deficient or partially deficient, MIM# 607855; Muscular dystrophy, limb-girdle, autosomal recessive 23, MIM# 618138) PMID:30055037
- LAMP2 (lysosome associated membrane protein 2): amber, (x-linked; Danon disease (MIM#300257)) PMID:27179547 PMID:22541782
- LDB3 (LIM domain binding 3): green, (monoallelic; myofibrillar myopathy 4 MONDO:0012277) PMID:24668811 PMID:27546599
- LMNA (lamin A/C): green, (monoallelic; Emery-Dreifuss muscular dystrophy 2, autosomal dominant	(MIM#181350)) PMID:27220833 PMID:23746545
- LPIN1 (lipin 1): amber, (biallelic; Myoglobinuria, acute recurrent, autosomal recessive (MIM#268200)) PMID:28649549 PMID:18817903
- LRIF1 (ligand dependent nuclear receptor interacting factor 1): amber, (biallelic; Facioscapulohumeral muscular dystrophy MONDO:0001347) PMID:32467133
- MAMDC2 (MAM domain containing 2): amber, (monoallelic; Muscular Dystrophy MONDO:0020121, MAMDC2-related) PMID:37503746
- MATR3 (matrin 3): green, (monoallelic; distal myopathy with vocal cord weakness MONDO:0018951) PMID:19344878 PMID:34659085
- MB (myoglobin): green, (monoallelic; Myopathy, sarcoplasmic body MIM#620286) PMID:35527200 PMID:30918256
- MTM1 (myotubularin 1): green, (x-linked; Myotubular myopathy, X-linked, 310400)
- MYH7 (myosin heavy chain 7): green, (monoallelic; Laing distal myopathy (MIM#160500); Scapuloperoneal syndrome, myopathic type (MIM#181430)) PMID:27387980 PMID:20733148
- MYL2 (myosin light chain 2): green, (biallelic; Myopathy, myofibrillar, 12, infantile-onset, with cardiomyopathy (MIM#619424)) PMID:23365102 PMID:9673982
- MYOT (myotilin): green, (monoallelic; Myopathy, myofibrillar, 3	(MIM#609200)) PMID:30055862 PMID:21336781
- NEB (nebulin): green, (biallelic; distal myopathy MONDO:0018949) PMID:21724397 PMID:17525139
- ORAI1 (ORAI calcium release-activated calcium modulator 1): green, (monoallelic; Myopathy, tubular aggregate, 2 (MIM#615883)) PMID:31448844
- PABPN1 (poly(A) binding protein nuclear 1): green, (both monoallelic and biallelic; oculopharyngeal muscular dystrophy MONDO:0008116) PMID:19080757 PMID:33805441
- PFKM (phosphofructokinase, muscle): amber, (biallelic; Glycogen storage disease VII (MIM#232800)) PMID:24427140 PMID:27066546
- PLEC (plectin): green, (biallelic; Muscular dystrophy with epidermolysis bullosa simplex, 226670) PMID:22144912
- PNPLA2 (patatin like domain 2, triacylglycerol lipase): green, (biallelic; Neutral lipid storage disease with myopathy	610717) PMID:21544567
- POGLUT1 (protein O-glucosyltransferase 1): green, (biallelic; Muscular dystrophy, limb-girdle, autosomal recessive 21 (MIM#617232)) PMID:27807076 PMID:29034878
- POMGNT1 (protein O-linked mannose N-acetylglucosaminyltransferase 1 (beta 1,2-)): green, (biallelic; Muscular dystrophy-dystroglycanopathy (limb-girdle) type C, 8 MIM#618135) PMID:27391550 PMID:26908613
- POMGNT2 (protein O-linked mannose N-acetylglucosaminyltransferase 2 (beta 1,4-)): green, (biallelic; Muscular dystrophy-dystroglycanopathy (congenital with brain and eye anomalies, type A, 8, 614830)
- POMK (protein O-mannose kinase): amber, (biallelic; ?Muscular dystrophy-dystroglycanopathy (limb-girdle) type C, 12, 616094; Muscular dystrophy-dystroglycanopathy (congenital with brain and eye anomalies), type A) PMID:24556084 PMID:24925318
- POMT1 (protein O-mannosyltransferase 1): green, (biallelic; Muscular dystrophy-dystroglycanopathy (congenital with brain and eye anomalies), type)
- POMT2 (protein O-mannosyltransferase 2): green, (biallelic; Muscular dystrophy-dystroglycanopathy (congenital with brain and eye anomalies), type)
- POPDC1 (popeye domain cAMP effector 1): green, (biallelic; Muscular dystrophy, limb-girdle, autosomal recessive 25 616812)
- POPDC3 (popeye domain cAMP effector 3): green, (biallelic; Muscular dystrophy, limb-girdle, autosomal recessive 26, MIM#	618848) PMID:31610034
- PYGM (glycogen phosphorylase, muscle associated): amber, (biallelic; McArdle disease (MIM#232600)) PMID:29143597 PMID:25914343
- PYROXD1 (pyridine nucleotide-disulphide oxidoreductase domain 1): green, (biallelic; Myopathy, myofibrillar, 8, 617258; adult-onset limb girdle muscular dystrophy) PMID:30345904 PMID:30515627
- RYR1 (ryanodine receptor 1): green, (both monoallelic and biallelic; calf predominant distal myopathy; distal myopathy MONDO:0018949) PMID:30842289 PMID:33458580
- SGCA (sarcoglycan alpha): green, (biallelic; Limb-girdle muscular dystrophy; Muscular dystrophy, limb-girdle, type 2D, 608099) PMID:30007747 PMID:9192266
- SGCB (sarcoglycan beta): green, (biallelic; Muscular dystrophy, limb-girdle, type 2E, 604286)
- SGCD (sarcoglycan delta): green, (biallelic; Muscular dystrophy, limb-girdle, type 2F, 601287)
- SGCG (sarcoglycan gamma): green, (biallelic; Muscular dystrophy, limb-girdle, type 2C, 253700) PMID:30838351 PMID:25802879
- SMCHD1 (structural maintenance of chromosomes flexible hinge domain containing 1): green, (monoallelic; Facioscapulohumeral muscular dystrophy MONDO:0001347) PMID:20301616
- SMPX (small muscle protein X-linked): green, (x-linked; Myopathy, distal, 7, adult-onset, X-linked, MIM# 301075) PMID:33974137
- SNUPN (snurportin 1): green, (biallelic; Muscular dystrophy, limb-girdle, autosomal recessive 29, MIM# 620793)
- SPTAN1 (spectrin alpha, non-erythrocytic 1): green, (monoallelic; distal myopathy MONDO:0018949) PMID:40023774
- SQSTM1 (sequestosome 1): amber, (monoallelic; myopathy, distal, with rimmed vacuoles MONDO:0014945; multisystem proteinopathy) PMID:29599744 PMID:26208961
- STIM1 (stromal interaction molecule 1): green, (monoallelic; Myopathy, tubular aggregate, 1 (MIM#160565); Stormorken syndrome	(MIM#185070)) PMID:31448844
- SVIL (supervillin): amber, (biallelic; Myofibrillar myopathy 10 (MIM#619040)) PMID:32779703
- SYNE1 (spectrin repeat containing nuclear envelope protein 1): green, (monoallelic; Emery-Dreifuss muscular dystrophy 4, autosomal dominant 612998)
- TCAP (titin-cap): green, (biallelic; Muscular dystrophy, limb-girdle, type 2G, 601954) PMID:25055047 PMID:22029105
- TIA1 (TIA1 cytotoxic granule associated RNA binding protein): amber, (both monoallelic and biallelic; distal myopathy, Welander type MONDO:0011466) PMID:23401021
- TMEM43 (transmembrane protein 43): amber, (monoallelic; Emery-Dreifuss muscular dystrophy 7, autosomal dominant MONDO:0013677) PMID:21391237 PMID:30311943
- TNPO3 (transportin 3): green, (monoallelic; Muscular dystrophy, limb-girdle, autosomal dominant 2, 608423) PMID:23667635 PMID:23543484
- TRAPPC11 (trafficking protein particle complex subunit 11): green, (biallelic; Muscular dystrophy, limb-girdle, type 2S, 615356) PMID:23830518 PMID:26322222
- TRIM32 (tripartite motif containing 32): green, (biallelic; Muscular dystrophy, limb-girdle, type 2H, 254110)
- TRIM72 (tripartite motif containing 72): red, (biallelic; Limb girdle muscular dystrophy MONDO:0016971, TRIM72-related) PMID:40804694
- TTN (titin): green, (biallelic; dilated cardiomyopathy; Distal myopathy)
- UNC45B (unc-45 myosin chaperone B): green, (biallelic; Myofibrillar myopathy 11 (MIM#619178)) PMID:33217308 PMID:31852522
- VCP (valosin containing protein): green, (monoallelic; Inclusion body myopathy with early-onset Paget disease and frontotemporal dementia 1 167320)
- VMA21 (vacuolar ATPase assembly factor VMA21): green, (x-linked; Myopathy, X-linked, with excessive autophagy (MIM#310440)) PMID:27916343 PMID:25809233
- VPS13A (vacuolar protein sorting 13 homolog A): green, (biallelic; chorea-acanthocytosis MONDO:0008695) PMID:33652783 PMID:20301561

Panel: Limb-Girdle Muscular Dystrophy and Distal Myopathy
This panel contains genes that cause limb-girdle muscular dystrophy (LGMD), distal myopathy, and LGMD-like differential diagnoses. It was developed and maintained by the Royal Melbourne Hospital and is a consensus panel used by VCGS. Please use the Myopathy_SuperPanel if a broader differential diagnosis is being considered.
Parent terms: is a Neurology and neurodevelopmental disorders
